# Pneumococcal Infections

Organism: Homo sapiens
Source: Harmonizome dataset HuGE Navigator Gene-Phenotype Associations
Set type: phenotype
Association: gene-phenotype associations by automated GWAS curation
Measurement: genetic association by text-mining

Infections with bacteria of the species STREPTOCOCCUS PNEUMONIAE. (Experimental Factor Ontology, EFO_0000772)

Genes (28):
CD14, CRP, FAS, FCGR2A, FCGR2B, FCN2, HLA-DQB1, HLA-DRB1, IL10, IL12B, IL1B, IL1RN, IL4, LMAN1, MASP2, MBL2, NFKBIA, NFKBIB, NFKBIE, NFKBIZ, NOS2, PTAFR, SERPINE1, SFTPA1, SFTPB,
TLR2, TLR4, TONSL
